# pituitary gland disease

Organism: Xenopus tropicalis
Source: Alliance of Genome Resources disease annotations
Evidence codes: IEA electronic annotation

An endocrine system disease that is located in the pituitary gland.

Associated genes (10):
- esr2 (estrogen receptor 2): marker via orthology, IEA based on ESR2 (Hsa)
- ghrh (growth hormone releasing hormone): implicated via orthology, IEA based on GHRH (Hsa)
- hnrnpk (heterogeneous nuclear ribonucleoprotein K): marker via orthology, IEA based on Hnrnpk (Rno)
- il6st (interleukin 6 cytokine family signal transducer): implicated via orthology, IEA based on Il6st (Rno)
- men1 (menin 1): implicated via orthology, IEA based on MEN1 (Hsa)
- pou1f1 (POU class 1 homeobox 1): implicated via orthology, IEA based on POU1F1 (Hsa)
- prkca (protein kinase C, alpha): implicated via orthology, IEA based on PRKCA (Hsa)
- rb1 (retinoblastoma 1): marker via orthology, IEA based on Rb1 (Rno)
- srsf1 (serine/arginine-rich splicing factor 1): marker via orthology, IEA based on SRSF1 (Hsa)
- XB5905938 (provisional ortholog of PTTG1 regulator of sister chromatid separation, securin): implicated via orthology, IEA based on Pttg1 (Rno)

Further genes annotated to more specific terms (75):
- abcc3 (ATP binding cassette subfamily C member 3)
- aip (aryl hydrocarbon receptor interacting protein)
- aqp2 (aquaporin 2)
- aqp2l (aquaporin-2)
- aqp3 (aquaporin 3 (Gill blood group))
- avp (arginine vasopressin)
- avpr1b (arginine vasopressin receptor 1B)
- avpr2 (arginine vasopressin receptor 2)
- bglap (bone gamma-carboxyglutamate protein)
- bmp4 (bone morphogenetic protein 4)
- btk (Bruton tyrosine kinase)
- cdh23 (cadherin-related 23)
- cdkn1a (cyclin-dependent kinase inhibitor 1A)
- cdkn1b (cyclin-dependent kinase inhibitor 1B (p27, Kip1))
- cebpd (CCAAT enhancer binding protein delta)
- cisd2 (CDGSH iron sulfur domain 2)
- clcnka (chloride channel protein ClC-Ka)
- cyfip1 (cytoplasmic FMR1 interacting protein 1)
- dnmt3a (DNA (cytosine-5-)-methyltransferase 3 alpha)
- drd2 (dopamine receptor D2)
- egfr (epidermal growth factor receptor)
- eif2s3 (eukaryotic translation initiation factor 2 subunit gamma)
- gdnf (glial cell derived neurotrophic factor)
- gh2 (growth hormone 2)
- ghr (growth hormone receptor)
- ghsr (growth hormone secretagogue receptor)
- gli2 (GLI family zinc finger 2)
- gpc3 (glypican 3)
- gpr101 (G protein-coupled receptor 101)
- grn (granulin)
- has2 (hyaluronan synthase 2)
- hesx1 (HESX homeobox 1)
- hid1 (HID1 domain containing)
- hpgd (15-hydroxyprostaglandin dehydrogenase)
- igfals (insulin like growth factor binding protein acid labile subunit)
- lhx3 (LIM homeobox 3)
- lhx4 (LIM homeobox 4)
- LOC100497196 (prolactin)
- LOC100498019 (prolactin)
- LOC116408900 (progesterone receptor-like)
- mapt (microtubule associated protein tau)
- mthfr (methylenetetrahydrofolate reductase (NAD(P)H))
- myc (MYC proto-oncogene, bHLH transcription factor)
- npy5r (neuropeptide Y receptor Y5)
- nsmce3 (NSE3 homolog, SMC5-SMC6 complex component)
- otx2 (orthodenticle homeobox 2)
- pgr (progesterone receptor)
- prl (prolactin, gene 1)
- prl.2 (prolactin, gene 2)
- prlr (prolactin receptor)
- prop1 (PROP paired-like homeobox 1)
- prps1 (phosphoribosyl pyrophosphate synthetase 1)
- prps2 (phosphoribosyl pyrophosphate synthetase 2)
- ptgs2 (prostaglandin-endoperoxide synthase 2)
- rnf40 (ring finger protein 40, E3 ubiquitin protein ligase)
- rnpc3 (RNA binding region (RNP1, RRM) containing 3)
- robo1 (roundabout guidance receptor 1)
- scg5 (secretogranin V)
- scnn1a (sodium channel, non voltage gated 1 alpha subunit)
- sdha (succinate dehydrogenase complex subunit A, flavoprotein (Fp))
- sirt1 (sirtuin 1)
- slc4a4 (solute carrier family 4 member 4)
- slc6a3 (solute carrier family 6 (neurotransmitter transporter), member 3)
- smpd3 (sphingomyelin phosphodiesterase 3)
- sox1 (SRY-box 1)
- sox3 (SRY-box 3)
- spag17 (sperm associated antigen 17)
- srd5a1 (steroid-5-alpha-reductase, alpha polypeptide 1 (3-oxo-5 alpha-steroid delta 4-dehydrogenase alpha 1))
- srd5a2 (steroid 5 alpha-reductase 2)
- stim1 (stromal interaction molecule 1)
- tg (thyroglobulin)
- th (tyrosine hydroxylase)
- uox (urate oxidase)
- usp8 (ubiquitin specific peptidase 8)
- wfs1 (Wolfram syndrome 1 (wolframin))

Identifier: DOID:53
Synonyms: Adenohypophyseal Disease; adenohypophyseal diseases; Anterior Pituitary Disease; anterior pituitary diseases; Hypophyseal Disorder; hypophyseal disorders
Parent terms: is a hypothalamic disease; is a endocrine system disease
Child terms with annotated genes: isolated growth hormone deficiency type IB (1); hyperpituitarism (17); inappropriate ADH syndrome (1); Pituitary Neoplasms (20); hypopituitarism (24); diabetes insipidus (20)
